Organism: Homo sapiens
Source: Harmonizome dataset HMDB Metabolites of Enzymes
Set type: metabolite
Association: protein-metabolite associations by manual literature curation
Measurement: association by literature curation

Genes (34):
APOB, APOA5, APOA1, CPT1A, APOE, SLC27A1, LIPC, LPL, PNPLA3, DGAT2, LIPE, CPT1B, DGAT1, MOGAT3, APOA4, P4HB, PLB1, CES1, CETP, MTTP, PNLIP, LIPA, PNLIPRP1, MGLL, PNLIPRP2,
MOGAT2, LIPG, MOGAT1, CEL, APOC3, CPT2, PNPLA4, LIPF, CD36

Gene list: TG(18:0/18:3(9Z,12Z,15Z)/18:3(9Z,12Z,15Z))
Link: http://www.hmdb.ca/metabolites/HMDB45309
